Set: H3K4me3 NB4 hg19
Species: Homo sapiens
Database: Enrichr library ENCODE Histone Modifications 2015
Set type: genes marked by a histone modification in a cell type, from ChIP-seq
Resource: http://genome.ucsc.edu/ENCODE/downloads.html

Genes (1999):
A1BG, AAK1, ABCA13, ABCB10, ABCB8, ABCD1, ABCG4, ABHD6, ACAA2, ACIN1, ACOX1, ACTL10, ACTR6, ACVR2A, ACY3, ACYP2, ADAM9, ADAMTS14, ADAMTS17, ADAT3, ADGRE5, ADIPOR1, ADNP2, AFF2, AFG1L,
AFG3L1P, AGBL3, AGGF1, AGL, AGMAT, AGPAT5, AHCYL2, AHSA1, AIG1, AIMP2, AKAP8, ALDH16A1, ALDH4A1, ALDOC, ALG9, ALKBH5, ALS2, AMACR, AMPD3, ANAPC1, ANG, ANKFY1, ANKHD1, ANKHD1-EIF4EBP3, ANKLE1,
ANKRD12, ANKRD19P, ANKRD24, ANKRD27, ANKRD42, ANKRD49, ANKRD52, ANKRD54, ANTXR2, ANXA2R, ANXA4, AP1G1, AP1G2, AP3S2, AP5B1, AP5S1, APAF1, APBB3, APIP, APLF, APOBEC3C, APOBEC3D, APOM, APPBP2, ARF1,
ARFGEF1, ARHGAP10, ARHGAP11A, ARHGAP11B, ARHGAP12, ARHGAP17, ARHGAP26, ARHGAP31, ARHGEF11, ARHGEF17, ARID1A, ARL1, ARL6IP1, ARL6IP4, ARMC5, ARMCX5-GPRASP2, ARMH1, ARPP19, ARRDC2, ARSD, ARSK, ASAH1, ASXL1, ATF4, ATL1,
ATP10D, ATP5ME, ATPSCKMT, ATXN10, ATXN7L2, AUTS2, AVL9, AXDND1, AZI2, BAG2, BAG3, BAG4, BAHD1, BAIAP2, BANK1, BAZ1A, BAZ1B, BBS5, BCAT1, BCL11B, BCL2L1, BCL2L12, BCO2, BCR, BID,
BIRC3, BLVRA, BMP2, BMP8B, BMPR2, BMS1, BMX, BOC, BOD1L1, BOLA1, BRAT1, BRWD1, BRWD3, BSG, BST1, BST2, BTN3A1, BTN3A3, BYSL, C11orf71, C11orf91, C14orf39, C16orf54, C17orf100, C18orf54,
C19orf12, C19orf48P, C1orf216, C1orf35, C1QBP, C1RL, C1RL-AS1, C20orf96, C22orf39, C2CD2L, C2CD4A, C2CD5, C3orf38, C3orf80, C5AR2, C5orf24, C6orf147, CA11, CA13, CACYBP, CALM2, CAMK2D, CAMSAP1, CAPN1, CAPS2,
CARD10, CARD8-AS1, CASP6, CASP9, CBLL1, CBX3, CBX3P2, CBX6, CC2D2B, CCDC117, CCDC122, CCDC126, CCDC138, CCDC142, CCDC144BP, CCDC167, CCDC171, CCDC186, CCDC22, CCDC28A, CCDC28B, CCDC50, CCDC63, CCDC77, CCDC90B,
CCM2, CCND3, CCNI, CCSAP, CCT2, CCT6A3P, CD164, CD2AP, CD37, CD79B, CD83, CDC123, CDC14B, CDC25A, CDC7, CDCA2, CDIP1, CDK11A, CDK11B, CDK12, CDK13, CDK20, CDK2AP1, CDK2AP2, CDK8,
CDKL1, CDON, CDR2, CDYL2, CENPBD1P, CENPM, CENPO, CENPS, CENPS-CORT, CEP41, CEP44, CEP63, CEP68, CEPT1, CERS2, CERS5, CFAP184, CFAP298, CFAP299, CFAP418, CFAP69, CFLAR, CFLAR-AS1, CGGBP1, CGREF1,
CHAF1B, CHCHD10, CHD3, CHD9, CHGB, CHMP1A, CHMP4A, CHMP6, CHRNA5, CHST4, CHSY1, CIAO3, CIDECP1, CIMIP6, CKAP5, CKS2, CLBA1, CLCC1, CLCF1, CLEC2B, CLEC4D, CLEC4E, CLHC1, CLN3, CLPB,
CLPTM1L, CLPX, CLSPN, CLSTN3, CLTCL1, CLUHP3, CMC2, CMPK2, CMTM3, CMTM6, CMTM7, CNIH4, CNN2, CNNM2, CNOT2, CNOT6L, CNOT9, CNPY2, CNTNAP1, COG5, COIL, COL23A1, COLGALT2, COMMD3, COMMD3-BMI1,
COPB2, COPG2, COPS8, COQ2, COQ3, CORO1A, CORO7, CORO7-PAM16, COX15, CPEB2, CPOX, CPPED1, CPSF3, CPT2, CREBRF, CRIP3, CRLS1, CRY1, CRY2, CRYBG1, CSAD, CSTPP1, CTBP1-DT, CTDNEP1, CTDSP1,
CTDSP2, CTDSPL2, CTNNA1, CTNNAL1, CTPS1, CTPS2, CTSL, CTSW, CUL1, CUL2, CUL4A, CUL5, CXCL2, CXXC1, CYB5D1, CYBA, CYFIP1, CYP46A1, CYTH1, DAB2, DACH1, DBF4, DCAF1, DCAF17, DCLRE1C,
DCTN1, DDHD2, DDX11, DDX5, DEDD2, DENND10, DENND10P1, DEPDC7, DGAT2L6, DGKD, DGKG, DGKH, DHRS7, DIAPH2, DIPK2A, DIS3L, DIXDC1, DLAT, DLEC1, DLG1, DLGAP1-AS1, DLL1, DLL4, DLX1, DLX2,
DNAAF11, DNAAF19, DNAAF2, DNAH7, DNAI1, DNAJB6, DNAJC16, DNAJC17, DNAJC22, DNAJC28, DNAJC4, DNAJC7, DNPH1, DOLK, DOLPP1, DORIP1, DPAGT1, DPEP2, DPY19L2P3, DR1, DRAM1, DRC2, DRC7, DSC3, DSTN,
DTWD2, DUSP16, DUSP19, DUSP2, DUT, DYNC2I2, DYNLT3, DYRK3, DZIP1L, E2F2, EBF1, EBF3, ECHDC2, ECPAS, EDF1, EED, EFHD1, EGOT, EID1, EID2, EIF3F, EIF4G3, EIF4H, EIF6, ELL3,
ELMOD2, ELOVL5, ELP1, ELP6, EMP1, ENDOG, ENDOV, ENO1, ENSA, EOGT, EOMES, EPC2, EPM2A, EPS8, ERAP1, ERCC6L, ERICH5, ERMAP, ERVFRD-1, ESPL1, ETS2, EVA1B, EWSR1, EXOSC8, EXPH5,
EXT2, EXTL2, EYA1, FAABTP, FABP5P3, FAHD1, FAHD2B, FAIM, FAM111A, FAM117B, FAM168B, FAM174A, FAM185A, FAM219A, FAM219B, FAM222A, FAM225A, FAM225B, FAM53C, FAM66C, FAM86DP, FAM86FP, FAM89B, FANCF, FAS-AS1,
FASTKD2, FASTKD5, FBN2, FBXL15, FBXL20, FBXO11, FBXO21, FBXO30, FBXO36, FBXO9, FBXW11, FBXW8, FCER1G, FDXACB1, FERMT1, FH, FIBCD1, FIRRM, FIS1, FIZ1, FKBP5, FKBP8, FLCN, FLII, FLJ35024,
FLJ36777, FLJ37035, FMNL2, FMO4, FMO5, FOXJ3, FOXN2, FRS2, FSIP1, FUCA2, FUOM, FUT2BP, FUT7, FXN, FZD2, FZD6, FZD7, G3BP1, GABPB1, GABPB1-IT1, GABPB2, GARIN5A, GARS1, GATA2, GATAD1,
GATAD2A, GATD1, GATM, GBP1P1, GBP5, GCLM, GCNT2, GDPD5, GGA1, GGA3, GID8, GIMAP5, GIN1, GIPC1, GK5, GLCE, GLIDR, GLIPR1L1, GLP1R, GLT8D1, GLUL, GNA15, GNAL, GNG5, GNGT2,
GOLGA4, GOLGA8B, GOLM2, GORASP1, GORASP2, GP1BB, GPALPP1, GPAT3, GPAT4, GPATCH2, GPHN, GPN2, GPN3, GPR137, GPR68, GREB1, GRHL1, GRWD1, GSTA4, GSTP1, GTF2A1, GTF2F1, GTF2H2C, GTF2H2C_2, GTF3C4,
H2AC14, H2AC20, H2BC14, H2BC15, H2BC18, H2BC21, H2BC7, H3-3B, H3C13, H4C9, H6PD, HAGH, HAL, HCFC1R1, HCK, HCN3, HDAC2, HDAC8, HDGF, HDLBP, HEATR6, HECTD3, HECTD4, HELB, HELZ,
HERC1, HERC3, HERC6, HERPUD1, HEXD, HEXIM1, HFM1, HIPK3, HLX, HMG20A, HMGN4, HNRNPAB, HNRNPUL2, HNRNPUL2-BSCL2, HOXA13, HOXA4, HOXA7, HOXC4, HOXC5, HOXC6, HOXC9, HS3ST3B1, HSBP1, HSD17B7, HSD17B7P2,
HSP90AB1, HSPA6, HSPH1, HTT, HTT-AS, HVCN1, ICAM1, ICE1, ID1, IDI1, IDNK, IER2, IFFO1, IFNGR1, IFT27, IFT43, IFT70A, IFT70B, IFT80, IGF1R, IGF2BP3, IGFLR1, IKBKE, IL12A, IL17D,
IL18RAP, IL27RA, IL31RA, IL33R, ILDR2, IMMT, IMP4, INCA1, ING1, INGX, INKA2, INPP1, INPP5E, INTS13, INTS15, IP6K1, IRAG2, IRAK3, IRF7, IRGM, IRX5, ISG20, IST1, ISY1, ISY1-RAB43,
ITGA2, ITGA2B, ITGA4, ITGAV, ITPKB, ITPKC, ITPR1, ITSN1, IVD, JADE2, JAK2, JAZF1-AS1, JMJD4, JOSD1, JPH2, KAT2B, KAT5, KAT6A, KAT6B, KBTBD3, KCNAB2, KCNJ5-AS1, KCNQ1OT1, KCNQ5, KCTD15,
KCTD16, KCTD21, KDM4A, KDM8, KEAP1, KHDC1, KHDRBS1, KIAA0319, KIAA0319L, KIAA0513, KIAA0586, KIAA0753, KIAA1958, KIDINS220, KIF13B, KIF23, KIF26B, KIF3A, KIF9, KIRREL2, KLC4, KLF3, KLF7, KLHDC4, KLHL17,
KLHL18, KLHL23, KLHL25, KMT2C, KMT5B, KNL1, KPNA3, KPTN, KRT18, KY, LACC1, LANCL2, LAPTM4A, LAPTM4B, LAT2, LBR, LCE3A, LDB1, LEKR1, LENG1, LENG8, LENG9, LEPROTL1, LGALS3BP, LGR4,
LHX1, LHX9, LIG3, LILRA2, LIN28B, LINC00339, LINC00526, LINC00574, LINC00921, LINC01138, LINC01465, LINC01530, LINC02249, LINC02693, LINC02870, LINC02908, LINC03033, LIPH, LITAF, LMAN2, LMO2, LNP1, LNPEP, LOC100128292, LOC100128640,
LOC100129387, LOC100129931, LOC100130522, LOC100130950, LOC100131193, LOC100131434, LOC100132352, LOC100132707, LOC100133091, LOC100133315, LOC100134368, LOC100134713, LOC100233209, LOC100286793, LOC100286938, LOC100287559, LOC100288069, LOC100288846, LOC100288974, LOC100289509, LOC100289561, LOC100294362, LOC100302401, LOC100302650, LOC100499177,
LOC100505483, LOC100505666, LOC100505854, LOC100506033, LOC100506343, LOC100506385, LOC100506451, LOC100506469, LOC100506585, LOC100506660, LOC100506757, LOC100506810, LOC100506874, LOC100507217, LOC100507373, LOC100507462, LOC100507589, LOC100507632, LOC100630918, LOC100630923, LOC113230, LOC144481, LOC284276, LOC284385, LOC286190,
LOC338799, LOC339874, LOC340544, LOC344967, LOC375190, LOC387647, LOC387723, LOC388553, LOC389765, LOC389791, LOC400752, LOC400891, LOC401074, LOC401431, LOC439994, LOC440700, LOC440925, LOC595101, LOC641298, LOC641467, LOC642852, LOC643339, LOC643733, LOC645513, LOC646762,
LOC647323, LOC728392, LOC728723, LOC728743, LOC728819, LOC729156, LOC729678, LOC91149, LOC93622, LOXL3, LRBA, LRFN4, LRRC34, LRRC37A3, LSG1, LSM1, LSM11, LTBP2, LY96, LYL1, LYPD6, LYPD6B, LYSMD2, LZIC, M6PR,
MAB21L1, MACROD1, MADD, MAEA, MAK, MAN2A1, MAP1LC3B2, MAP1S, MAP2K7, MAP3K14, MAP3K21, MAP3K6, MAP4, MAPDA, MAPK6, MAPKAPK5, MAPKAPK5-AS1, MARCHF6, MARCHF8, MARK2, MARVELD1, MAST2, MASTL, MAT2A, MATR3,
MB21D2, MBD3, MBD6, MBLAC1, MBNL1-AS1, MC1R, MCAM, MCEMP1, MCFD2, MCM3AP-AS1, MCM6, MCM7, MCM9, MCMBP, MDGA1, MDH1, MEAF6, MEAK7, MED16, MED19, MED24, MEGF9, MEIS1, METTL14, METTL18,
METTL23, MFSD1, MFSD8, MGAT4B, MGC16275, MGC2752, MGST3, MIA3, MIB1, MICAL1, MICOS13, MIDEAS, MIGA1, MIGA2, MIIP, MINDY3, MINPP1, MIR1184-1, MIR1184-2, MIR1184-3, MIR1204, MIR1207, MIR1208, MIR124-1, MIR1248,
MIR1292, MIR1304, MIR1307, MIR155HG, MIR15B, MIR16-2, MIR18A, MIR191, MIR199B, MIR19A, MIR19B1, MIR20A, MIR21, MIR2110, MIR2277, MIR23AHG, MIR24-2, MIR3136, MIR3143, MIR3153, MIR3190, MIR3191, MIR330, MIR3613, MIR3651,
MIR3656, MIR3661, MIR3665, MIR3692, MIR423, MIR425, MIR4434, MIR4505, MIR4710, MIR4754, MIR4757, MIR4781, MIR4784, MIR550B2, MIR638, MIR760, MIR762, MIR9-2, MIRLET7I, MKRN3, MKS1, MLEC, MLF2, MLKL, MLLT6,
MLST8, MLXIP, MMGT1, MMP15, MMP25, MMP7, MNT, MOB1B, MOB2, MOB4, MOGS, MON1A, MORF4L2, MOSPD1, MPHOSPH10, MPZL1, MPZL3, MRC2, MRFAP1, MRI1, MRPL11, MRPL39, MRPL4, MRPS11, MRPS12,
MRPS7, MRTFA, MRTFB, MSANTD2, MSH2, MTARC1, MTARC2, MTFP1, MTMR9, MTUS1, MX1, MXD4, MXI1, MYB, MYD88, MYH9, MYL12A, MYO1E, MZT2B, NAA38, NAF1, NAGK, NAGLU, NAP1L1, NBPF1,
NBPF3, NCAPD2, NCAPH2, NCOA5, NCR3LG1, NCS1, NDUFA11, NDUFAF5, NDUFS3, NEDD4, NEK3, NEK6, NEK8, NELFA, NELFCD, NEMP2, NEURL4, NFAT5, NFE2L3, NFKB1, NFKBIB, NFKBIZ, NHLRC2, NHLRC3, NIBAN2,
NICN1, NICOL1, NIPA1, NIPSNAP1, NIPSNAP3A, NIPSNAP3B, NKAPD1, NKD2, NKTR, NKX3-1, NMB, NME5, NME6, NMRAL1, NMT1, NNT, NOCT, NOG, NONO, NOP53, NOPCHAP1, NOTCH2NLA, NPC2, NPHP3, NPHP3-ACAD11,
NPHP3-AS1, NPRL2, NR2F1, NR2F1-AS1, NR2F6, NR4A3, NRM, NRN1, NTSR1, NUBP1, NUCB1, NUCB2, NUDCD2, NUDT16L1, NUDT5, NUMB, NUP153, NUP160, NUP62, OAS2, OAS3, OASL, OAT, OAZ3, OCEL1,
OCSTAMP, ODAD2, ODF2L, OGFR, OIP5-AS1, ONECUT1, ORAI1, ORC4, OSBP, OSBPL9, OSCP1, OSGIN1, OSGIN2, OTUD3, OTUD5, OTUD7B, OTULIN, OTX1, OXCT1, P2RX4, P2RX5, P2RX5-TAX1BP3, P2RY1, P4HTM, PACRG,
PACSIN2, PAGR1, PAICS, PAIP1, PALS2, PANK4, PATZ1, PAXIP1, PBDC1, PBXIP1, PC, PCBD1, PCDHB9, PCDHGA10, PCDHGB1, PCDHGB2, PCDHGB3, PCDHGB5, PCDHGB7, PCED1B, PCGF1, PCNA-AS1, PCNT, PCOLCE2, PCOTH,
PDCD10, PDE3A, PDE6D, PDE7A, PDLIM7, PDXDC1, PDXDC2P, PEF1, PELO, PELP1, PES1, PEX11B, PEX13, PEX14, PEX2, PEX39, PEX6, PFDN4, PFDN5, PFKFB4, PGRMC2, PHF14, PHF8, PHPT1, PI4K2A,
PI4K2B, PICK1, PIGB, PIGO, PIGS, PIGU, PIH1D2, PILRB, PIP4K2B, PIP5K1B, PIR, PITPNC1, PJVK, PKIG, PKN3, PLAA, PLAAT3, PLEKHA2, PLEKHB2, PLEKHG2, PLEKHJ1, PLEKHM1P1, PLEKHO1, PLOD3, PLSCR1,
PLSCR3, PLTP, PLXNB1, PLXNC1, PMEL, PMS1, PMS2P3, PMS2P5, PNPLA4, POC1A, POC1B, POC1B-GALNT4, POLA2, POLE, POLG, POLR1G, POLR2C, POM121, POM121C, POP5, PPARD, PPIL1, PPIL6, PPP1R13L, PPP1R35,
PPP1R3E, PPP1R7, PPP2CB, PPP2R5A, PPP2R5E, PPP3R1, PPP4C, PPP6R3, PPT1, PRAF2, PRDM1, PRDM10-DT, PRDM11, PRDM8, PRECSIT, PRKAR1B, PRKCA, PRMT2IP, PRMT9, PRNP, PROCA1, PROCR, PROS1, PROSER1, PRPF3,
PRPSAP1, PRR15, PRR29, PRRT3, PRSS12, PRXL2A, PSIP1, PSMA4, PSMB2, PSMB3, PSMB5, PSMC1, PSMC2, PSMD13, PSME3, PTAR1, PTENP1, PTGDR2, PTGFRN, PTP4A1, PTPA, PTPN21, PTRHD1, PUS10, PUS7,
PVR, PXK, PXN, PYGO2, QKI, RAB15, RAB18, RAB21, RAB23, RAB27B, RAB2B, RAB40C, RAB42, RAB7A, RAB8B, RABEP2, RABL2A, RABL2B, RAD21-AS1, RAD23A, RAD23B, RAET1K, RALGAPB, RALY, RANBP2,
RASA1, RASA2, RASGEF1B, RASSF5, RASSF7, RBBP5, RBKS, RBL1, RBM12B-AS1, RBM43, RBMS1, RC3H2, RDH10, REL, REL-DT, REV1, REV3L, RFX8, RHOC, RIBC1, RILP, RIOK3, RMDN1, RMRP, RNASE2,
RNASE2CP, RNASE3, RNASE4, RND1, RNF103-CHMP3, RNF125, RNF130, RNF146, RNF19B, RNF38, RNF40, RNMT, RNU12, RNU4ATAC, RNU6ATAC, RO60, ROR2, ROS1, RPL15, RPL19, RPL23AP7, RPL23AP82, RPL27A, RPL32P3, RPL7A,
RPL7L1, RPLP1, RPP14, RPRD1A, RPRD1B, RPRD2, RPS10, RPS10-NUDT3, RPS15A, RPS19, RPS2, RPS23, RPS26, RPS27, RPS2P32, RPS8, RPSA, RPSAP52, RPTOR, RPUSD2, RRAGD, RSF1, RSPH3, RSPH4A, RSRC1,
RTL8A, RUBCNL, RUNDC1, RUSC1-AS1, RUVBL2, RXYLT1, RYBP, S100A13, S100A9, S1PR3, S1PR5, SAMD13, SAMD4A, SCAMP4, SCARNA16, SCARNA9L, SCCPDH, SCG3, SCRIB, SCYL2, SCYL3, SEC11A, SEC23B, SEC24B, SEMA3C,
SEMA4B, SEPTIN10, SEPTIN6, SERF2, SET, SETD1A, SETD1B, SETD7, SETMAR, SFPQ, SFSWAP, SFXN3, SGF29, SGK3, SGPP1, SGSM3, SH2B1, SH3BGRL, SH3BGRL3, SH3GLB1, SH3KBP1, SHBG, SHISA5, SHMT2, SHOX2,
SHPRH, SIAH1, SIRPA, SIRPB2, SIX4, SLC12A2, SLC12A5, SLC16A13, SLC16A14, SLC16A2, SLC16A3, SLC1A3, SLC22A4, SLC25A10, SLC25A14, SLC25A20, SLC25A27, SLC25A38, SLC25A4, SLC25A51, SLC27A6, SLC2A1, SLC2A11, SLC2A12, SLC2A13,
SLC33A2, SLC35D1, SLC35E2B, SLC35F2, SLC37A2, SLC38A1, SLC39A8, SLC39A9, SLC43A1, SLC49A4, SLC6A6, SLC71A1, SLC71A2, SLC71A3P, SLC9B2, SLF2, SLFN12, SLIRP-OT1, SLK, SLMAP, SMAD3, SMAD4, SMAD5-AS1, SMAP2, SMARCA5,
SMARCD3, SMC3, SMC4, SMCHD1, SMIM13, SMIM7, SMOX, SMPDL3B, SMYD2, SNAPC2, SNHG4, SNORA10, SNORA13, SNORA18, SNORA21, SNORA24, SNORA26, SNORA33, SNORA38, SNORA3A, SNORA4, SNORA41, SNORA48, SNORA50C, SNORA61,
SNORA64, SNORA65, SNORA66, SNORA69, SNORA78, SNORA7A, SNORA81, SNORA84, SNORD110, SNORD12, SNORD12C, SNORD139, SNORD15B, SNORD16, SNORD17, SNORD18A, SNORD18B, SNORD18C, SNORD1B, SNORD2, SNORD21, SNORD27, SNORD28, SNORD35A, SNORD35B,
SNORD36B, SNORD38A, SNORD42B, SNORD44, SNORD45C, SNORD46, SNORD48, SNORD49B, SNORD4A, SNORD4B, SNORD50B, SNORD51, SNORD52, SNORD54, SNORD58A, SNORD58B, SNORD58C, SNORD59A, SNORD61, SNORD68, SNORD73A, SNORD74, SNORD75, SNORD77, SNORD80,
SNORD82, SNORD88C, SNORD95, SNRPC, SNRPD2, SNRPD3, SNTB1, SNX12, SNX25, SON, SOWAHD, SOX12, SP1, SP3, SPACA5, SPAG4, SPARC, SPATA41, SPATA6L, SPATS2L, SPCS1, SPECC1L, SPEF2, SPEN-AS1, SPICE1,
SPMIP4, SPN, SPRED1, SPRED2, SPTBN1, SRCAP, SRGAP1, SRGAP3, SRP54, SRP9, SRRM2, SRSF8, SS18L1, SSH2, SSR4, ST13, ST20-AS1, ST6GAL1, ST7-AS1, ST7L, STAG3L4, STAR, STARD13, STARD4, STAT5A,
STBD1, STIP1, STK11IP, STK25, STK3, STK32B, STK35, STKLD1, STON1, STON1-GTF2A1L, STPG2, STRN3, STUB1, STX10, STX3, STX5, STYK1, SUCLG1, SUCNR1, SUMO1, SUMO2, SUPT16H, SUPT3H, SUV39H1, SUZ12P1,
SYCP2L, SYNM, SYNPO2, SYNPO2L, TAF1B, TAF3, TAF4, TAF6, TANGO6, TAPBPL, TARBP1, TARDBP, TAX1BP1, TBC1D1, TBC1D14, TBC1D4, TBC1D9B, TBCD, TBCE, TBKBP1, TCAF1, TCEAL1, TCN1, TCN2, TCP11L1,
TDG, TEKT1, TENT4A, TERF1, TESPA1, TET1, TFAP2A, TFPT, THAP12, THAP4, THAP6, THAP8, THBD, TICAM1, TICRR, TIMM13, TIMM17B, TIMM8A, TK2, TLR3, TM2D1, TM9SF4, TMBIM4, TMED10, TMEM109,
TMEM115, TMEM121B, TMEM138, TMEM144, TMEM165, TMEM17, TMEM170B, TMEM185A, TMEM185B, TMEM192, TMEM216, TMEM217, TMEM221, TMEM253, TMEM42, TMEM53, TMEM63A, TMEM63B, TMEM64, TMEM91, TMOD1, TMT1A, TMT1B, TMTC2, TMUB2,
TNFAIP3, TNFRSF21, TNFSF14, TNIK, TNRC6A, TNRC6B, TOB1, TOB2P1, TOE1, TOPORS, TP53BP1, TP53INP2, TPD52, TPT1, TPX2, TRAF3IP2-AS1, TRAF5, TRAFD1, TRANK1, TRAPPC4, TRIB3, TRIM2, TRIM23, TRIM28, TRIM36,
TRIM62, TRIM71, TRIM8, TRIM9, TRIP12, TRIP6, TRMT10A, TRMU, TRPV2, TSEN34, TSG101, TSGA10, TSLIG3C, TSPYL2, TTBK2, TTC21A, TTC31, TTC32, TTC9, TTF2, TTPA, TUBGCP2, TVP23B, TWF2, TXLNA,
TXNDC17, TXNL4B, TXNRD1, TYW1, TYW1B, TYW5, UAP1L1, UBA7, UBASH3B, UBB, UBE2A, UBE2B, UBE2H, UBE2I, UBE2Q2P2, UBE2V2, UBE3B, UBE3C, UBLCP1, UBN1, UBN2, UBOX5, UBQLN1, UBR2, UBR5,
UBTF, UBXN2A, UBXN8, UFC1, ULBP2, ULK1, UMODL1-AS1, UNC13B, UNC45A, UNCX, UNG, UNK, UPF2, UPF3A, UPP1, UQCC1, USP11, USP34, USP38, USP43, USP45, USP9X, UTP18, VAMP3, VAMP4,
VASP, VAT1, VAT1L, VCPKMT, VDAC1, VDAC2, VDAC3, VIM, VPS36, VPS41, VTI1A, WASHC2EP, WBP1, WBP11, WBP4, WDR18, WDR26, WDR33, WDR70, WDR82, WDR83OS, WDR87, WHAMM, WHAMMP2, WIPF1,
WWOX, WWTR1-AS1, XPO1, XPO7, XRCC6, XRN2, XYLB, YBEY, YBX1, YEATS4, YIPF6, YJU2, YME1L1, YTHDF2, YWHAH-AS1, YWHAQ, ZBTB10, ZBTB16, ZBTB17, ZBTB18, ZBTB20, ZBTB37, ZBTB47, ZBTB8A, ZC3H18,
ZC3H7B, ZC3HAV1L, ZDBF2, ZDHHC14, ZFAND1, ZFAND3, ZFAT, ZFHX2, ZFPL1, ZFR, ZFTRAF1, ZFYVE9, ZHX2, ZKSCAN5, ZMAT3, ZMYM6, ZMYND11, ZMYND12, ZNF133, ZNF14, ZNF140, ZNF148, ZNF155, ZNF16, ZNF165,
ZNF17, ZNF2, ZNF200, ZNF225, ZNF234, ZNF236, ZNF248, ZNF260, ZNF263, ZNF264, ZNF283, ZNF284, ZNF286A, ZNF286B, ZNF287, ZNF319, ZNF322, ZNF334, ZNF335, ZNF337, ZNF33A, ZNF343, ZNF382, ZNF391, ZNF395,
ZNF414, ZNF417, ZNF428, ZNF440, ZNF442, ZNF443, ZNF444, ZNF446, ZNF473, ZNF491, ZNF503-AS2, ZNF507, ZNF518A, ZNF544, ZNF557, ZNF559, ZNF569, ZNF57, ZNF570, ZNF575, ZNF579, ZNF583, ZNF586, ZNF587, ZNF595,
ZNF599, ZNF625, ZNF625-ZNF20, ZNF628, ZNF629, ZNF641, ZNF646, ZNF658, ZNF678, ZNF682, ZNF688, ZNF689, ZNF697, ZNF702P, ZNF704, ZNF709, ZNF717, ZNF718, ZNF721, ZNF724, ZNF727, ZNF74, ZNF740, ZNF747, ZNF749,
ZNF763, ZNF775, ZNF777, ZNF784, ZNF787, ZNF789, ZNF791, ZNF792, ZNF804A, ZNF815P, ZNF83, ZNF84, ZNF843, ZNF850, ZNF876P, ZNF878, ZNF90, ZNHIT3, ZNRF2P1, ZNRF2P2, ZSCAN26, ZSCAN31, ZXDA, ZXDB
